GO term: ornithine decarboxylase inhibitor activity
Species: Rattus norvegicus
Database: Gene Ontology annotations
Description: Binds to and stops, prevents or reduces the activity of ornithine decarboxylase.
Identifier: GO:0008073
Parent terms: is a enzyme inhibitor activity; is a ornithine decarboxylase regulator activity
Aspect: molecular function
Evidence codes: IBA biological aspect of ancestor; IDA direct assay; IEA electronic annotation; ISO sequence orthology

Genes annotated directly (3):
- Oaz1 (ornithine decarboxylase antizyme 1): enables, IDA PMID:12359729; IEA; IBA; ISO
- Oaz2 (ornithine decarboxylase antizyme 2): enables, IEA; ISO
- Oaz3 (ornithine decarboxylase antizyme 3): enables, IEA; IBA; ISO
